Organism: Gallus gallus
Source: Gene Ontology annotations
Aspect: cellular component
Evidence codes: IBA biological aspect of ancestor; IEA electronic annotation; ISS sequence or structural similarity

Genes annotated directly (7):
- IQUB (IQ motif and ubiquitin domain containing): is active in, IBA | located in, IEA
- SCNN1A (sodium channel epithelial 1 alpha subunit): located in, IEA; ISS
- ANXA1 (annexin A1): located in, IEA; ISS
- FOPNL (FGFR1OP N-terminal like): is active in, IBA | located in, IEA; ISS
- ARL13B (ADP ribosylation factor like GTPase 13B): is active in, IBA | located in, IEA
- TSGA10 (testis specific 10): is active in, IBA | located in, IEA
- CCDC40 (coiled-coil domain containing 40): is active in, IEA

Genes annotated directly: located in, IEA (42):
- PKD1 (polycystin 1, transient receptor potential channel interacting)
- NPHP1 (nephrocystin 1)
- BRWD1 (bromodomain and WD repeat domain containing 1)
- PAFAH1B1 (platelet activating factor acetylhydrolase 1b regulatory subunit 1)
- DNAH8 (dynein axonemal heavy chain 8)
- GAS8 (growth arrest specific 8)
- CEP89 (centrosomal protein 89)
- SORD (sorbitol dehydrogenase)
- ODF2 (outer dense fiber of sperm tails 2)
- CIBAR1 (CBY1 interacting BAR domain containing 1)
- DNAH3 (dynein axonemal heavy chain 3)
- IQCG (IQ motif containing G)
- WDR78 (WD repeat domain 78)
- DNAH12 (dynein, axonemal, heavy chain 12)
- RSPH1 (radial spoke head 1 homolog)
- IFT27 (intraflagellar transport 27)
- CCDC181 (coiled-coil domain containing 181)
- CFAP65 (cilia and flagella associated protein 65)
- SPAG6 (sperm associated antigen 6)
- DYNC2H1 (dynein cytoplasmic 2 heavy chain 1)
- BBS4 (Bardet-Biedl syndrome 4)
- IFT20 (intraflagellar transport 20)
- A0A8V0YN14
- DNAH1 (dynein axonemal heavy chain 1)
- DNALI1 (dynein axonemal light intermediate chain 1)
- DNAH7 (dynein axonemal heavy chain 7)
- DNAH9 (dynein axonemal heavy chain 9)
- RSPH10B (radial spoke head 10 homolog B)
- ODF1 (outer dense fiber of sperm tails 1)
- DLD (dihydrolipoamide dehydrogenase)
- MKKS (MKKS centrosomal shuttling protein)
- MORN5 (MORN repeat containing 5)
- INTU (inturned planar cell polarity protein)
- IFT88 (intraflagellar transport 88)
- ROPN1L (rhophilin associated tail protein 1 like)
- CFAP45 (cilia and flagella associated protein 45)
- CCDC103 (coiled-coil domain containing 103)
- DNAJB13 (DnaJ heat shock protein family (Hsp40) member B13)
- DNAH5 (dynein axonemal heavy chain 5)
- HIF1A (hypoxia inducible factor 1 alpha subunit)
- ACTA2 (actin, alpha 2, smooth muscle, aorta)
- STARD10 (StAR related lipid transfer domain containing 10)

Genes annotated directly: is active in, IBA (6):
WDR54, CFAP70, CFAP161, MNS1, IFT46, DRC7

Further genes annotated to more specific terms (85):
ABHD2 ADGB AK2 AK7 ATP1A1 ATP1B1 ATP1B3 ATP2B4 CALM1 CCDC146 CCDC34 CFAP20 CFAP221 CFAP43 CFAP57 CFAP58 CFAP61 CFAP68 CFAP69 CFAP77 CIMIP2C CROCC CUL3 DNAH10 DNAH17
DNAH5L DNAI1 DRC3 DUSP3 EFCAB1 EFCAB2 EFHB EFHC2 ENKUR HSPD1 HVCN1 HYAL3 IFT172 IFT81 KATNIP KCNU1 KIF2A KIF9 LDHA LOC428417 LRRC23 LRRC46 MAFIP NME5 NME7
NME8 PFKM PIERCE1 RHO RIBC2 SAXO2 SEPTIN14 SEPTIN2 SEPTIN6 SEPTIN7 SLC26A3 SLC26A8 SLC9A3R1 SLIRP SPACA9 SPAG16 SPATA7 SPEF2 SPMIP6 SQSTM1 TCP11 TCTE1 TCTEX1D4 TEKT2 TEKT5
TENT5C TOMM20 TSSK3 TTC29 TUBB1 TUBB3 UNC119B VPS13A WBP2NL ZMYND12

GO term: motile cilium
A cilium which may have a variable arrangement of axonemal microtubules and also contains molecular motors. It may beat with a whip-like pattern that promotes cell motility or transport of fluids and other cells across a cell surface, such as on epithelial cells that line the lumenal ducts of various tissues; or they may display a distinct twirling motion that directs fluid flow asymmetrically across the cellular surface to affect asymmetric body plan organization. Motile cilia can be found in single as well as multiple copies per cell.
Identifier: GO:0031514
Synonyms: motile cilia
Parent terms: is a cilium
Child terms with annotated genes: 9+0 motile cilium (3); 9+2 motile cilium (109)
